GO term: (3R)-hydroxyacyl-[acyl-carrier-protein] dehydratase activity
Species: Dictyostelium discoideum
Database: Gene Ontology annotations
Description: Catalysis of the reaction: a (3R)-hydroxyacyl-[acyl-carrier-protein] = a (2E)-enoyl-[acyl-carrier-protein] + H2O.
Identifier: GO:0019171
Synonyms: 3-hydroxyacyl-[acyl-carrier protein] dehydratase activity; 3-hydroxyacyl-ACP dehydratase activity
Parent terms: is a hydro-lyase activity
Aspect: molecular function
Evidence codes: IBA biological aspect of ancestor

Genes annotated directly (1):
- DDB_G0281965 (hypothetical protein): enables, IBA
